# vesicle coat

Organism: Homo sapiens
Source: Harmonizome dataset COMPARTMENTS Text-mining Protein Localization Evidence Scores
Set type: cellular component
Association: protein-cellular component associations from automated text-mining of biomedical literature
Measurement: association by text-mining

A membrane coat found on a coated vesicle. (Gene Ontology, GO_0030120)

Genes (363):
ARF1, MYO1G, AKAP13, ARHGAP45, COPE, HAS1, COPB2, KRT38, HLA-A, CDKN2A, ARFGAP2, SEC13, SNAP91, COPA, AP2B1, KRT37, ARF3, AP1M2, KRT36, AP2M1, SEC24B, SAR1A, RAB1B, ARF4, ARFGAP3,
RAP2B, SEC24D, GOLPH3, DNAJC6, NSF, SEC24C, ADORA3, COPB1, ARHGAP23, HLA-C, COPG2, COPZ2, ARHGAP20, ARHGAP25, ARHGAP12, ARHGAP19, UGT2B17, CYTH1, ANXA4, STON2, BATF2, LMAN1, TGOLN2, ARHGAP22, SUPT20H,
ARHGAP9, ARF5, TF, ATP6AP1, SRGAP1, ARFIP1, AGAP1, TMED2, TMED10, COPZ1, ARF6, ARHGAP6, ODAPH, ARHGAP26, MGAM, GMIP, SLC35F1, A2M, CORO7, TFAP2A, STPG1, HIP1, RCAN1, ASAP1, EPS15,
HSPA8, KDELR1, RAB2A, NAV2, SEC24A, CHN1, KCNK3, ST8SIA5, ARHGAP27, ABCA7, AP1G1, GAK, SRGAP3, SCYL1, PLD1, ARHGAP21, PEX11B, ARHGAP15, ARHGAP24, EPN1, ARHGAP17, AMPH, IGLV1-50, ARHGAP5, CD4,
RHOU, DHX9, ARCN1, SEH1L, SEC31B, AAK1, NUP85, WDR72, RABEP1, ARHGAP4, SEC23A, GPR15, CDC42, HAL, PIK3R1, RAB1A, ADAR, PIK3R2, MAFG, HBA1, LMAN2, HBA2, NCDN, PLIN3, AP1B1,
CST3, PI4KA, ARHGAP10, MIDN, SLC6A4, MIA2, STARD8, NUP107, DRD3, CHN2, TFRC, PGRMC1, ERVW-1, AZIN1, TRAC, DAB2, CAPN8, KCNK9, KLHL12, AHRR, HLA-B, PICALM, ABCB11, NUP133, LDLRAP1,
DHX36, PDE4C, FURIN, HSPA4, GCNT1, SLC9B2, HERC1, CSTA, WDR36, ST8SIA6, RACGAP1, DNAJA2, NUP37, ARAP1, HELB, ARRB1, FIG4, CERS2, KRT32, SLC20A1, GGA1, OCRL, SCNN1G, ADRB2, KLC2,
DBN1, KRT35, ST6GAL1, NECAP1, KIF13A, SYNJ1, COPG1, GLB1, CDK13, PDZK1, GSTA2, FLNB, PDGFB, GSTM1, TXNDC17, FOXG1, RDH5, ACE, MIA3, AP2S1, NTS, ARHGAP18, NUP153, SIGLEC7, LY9,
DDX56, AP1S1, PRB3, RACK1, PDCD6IP, UTY, AP1AR, ADORA2B, MAFF, STX5, SPAM1, APBA3, SSX2IP, GSTA3, RFK, GSTA4, SYNRG, NAPG, GSTA1, ARFRP1, GCM2, TSPAN7, EDF1, KLC3, ST8SIA4,
ULBP2, CTSB, KRT75, RD3, SEC31A, VAMP7, HPCA, BOLL, BCL2A1, STX17, MAP9, PNPLA2, SLC2A8, SLC2A12, CD207, C19orf48P, PREB, MAF, KRT31, HYAL1, SOS1, CTSH, DDX1, PIP5K1C, AP1M1,
NTSR1, PPAN, CDK20, PIP4K2A, DVL2, TECR, GADD45A, GSAP, PCLO, HLA-DQB1, ARHGAP1, MAFB, NEUROG1, RTN1, ALB, ST8SIA2, RPS13, TFIP11, ITGA2, CABIN1, SPINT1, CD80, IL2, HLA-DMA, BET1,
SCFD1, TRIM32, RGS19, CD59, DBNL, PMP2, BICD2, GOSR2, TAP1, RPL19, PDE4B, KIF5C, GOLGA3, TAPBP, DMRT1, SCG3, SLC25A17, RAB6A, PLIN2, KRT83, NDN, HLA-DRB1, CAT, GLA, CDK5R1,
MRM2, OSGEP, DRD4, CYP1A2, CAND1, HPD, GGA3, RER1, GCNT4, CTSL, SCARF1, GP2, PGAM2, NT5C1A, DDIT3, NCS1, KCNJ4, MRS2, STX6, GCDH, RAB13, SREBF2, TARP, FYB1, PDE4D,
RASD1, TFR2, IL4R, CD19, VAMP2, CANX, BICD1, CCNE1, FOXL2, BPGM, PGAM1, PER2, PIGR, HIP1R, ERP29, SLPI, PER3, KLRC3, PEX3, GCNT2, IGHV3-30, TPPP, SLC25A3, IL2RA, NPEPPS,
M6PR, SCAP, SH2D1A, PCSK6, MSMB, PLCB1, HGS, C4A, HCFC1, RHO, SORL1, AMPD2, KCNJ3
